microRNA set: odontogenesis (GO:0042476)
Species: Mus musculus
Database: miEAA, GO Annotations indirect mature

microRNAs (60):
mmu-miR-669a-3-3p, mmu-miR-185-5p, mmu-miR-1912-3p, mmu-miR-30e-5p, mmu-miR-181a-5p, mmu-miR-466i-3p, mmu-miR-129-5p, mmu-miR-124-3p, mmu-miR-30d-5p, mmu-miR-669o-3p, mmu-miR-27a-3p, mmu-miR-133a-3p, mmu-miR-106b-5p, mmu-miR-30a-5p, mmu-miR-615-5p, mmu-miR-223-3p, mmu-miR-741-3p, mmu-miR-338-3p, mmu-miR-1199-5p, mmu-miR-882, mmu-miR-206-3p, mmu-miR-494-3p, mmu-miR-155-5p, mmu-miR-15a-5p, mmu-miR-3089-5p,
mmu-miR-3473a, mmu-miR-669a-3p, mmu-miR-3108-5p, mmu-miR-684, mmu-miR-126a-5p, mmu-miR-450b-5p, mmu-miR-384-5p, mmu-miR-329-3p, mmu-miR-210-3p, mmu-miR-425-5p, mmu-miR-1195, mmu-miR-30c-5p, mmu-miR-503-5p, mmu-miR-362-3p, mmu-miR-703, mmu-miR-344d-3p, mmu-miR-30b-5p, mmu-miR-1264-3p, mmu-miR-20a-5p, mmu-miR-186-5p, mmu-miR-5101, mmu-miR-758-3p, mmu-miR-34a-5p, mmu-miR-410-3p, mmu-miR-590-3p,
mmu-miR-26a-5p, mmu-miR-9-5p, mmu-miR-143-5p, mmu-miR-876-5p, mmu-miR-17-5p, mmu-miR-340-5p, mmu-miR-712-5p, mmu-miR-31-5p, mmu-miR-344e-3p, mmu-miR-504-5p
